Gene set: Generalized Vitiligo
Species: Homo sapiens
Database: Harmonizome dataset DisGeNET Gene-Disease Associations
Link: https://www.disgenet.org/browser/0/1/0/C1304470
Set type: disease
Association: gene-disease associations curated from genetic association studies
Measurement: genetic association by data aggregation from genome-wide association and other genetic association studies

Genes (42):
TNF ICAM1 PGP MYG1 FOXD3 TSBP1 XBP1 VDR IL2 FOXP1 IL17A CCR6 LGALS9 BTNL2 COMT IL6 PTGS2 NLRP1 HLA-DQB1 LRR1 HAVCR2 TH RERE CTLA4 GSTM1
GSTT1 PTPN22 TSLP HLA-A IL17RA SMOC2 MBL2 CRP ACE IFNG GZMB AIRE CAT QPCT IL22 HLA-DQA1 TYR
